cell-cell adhesion mediated by cadherin
Homo sapiens, miEAA, miRPathDB GO Biological process mature

microRNAs (2):
- hsa-miR-124-3p
- hsa-miR-187-3p
